# ZNF473 (zinc finger protein 473)

Organism: Homo sapiens
Source: GTRD 20.06
Method: at least one ChIP-seq meta-cluster of the factor in the promoter, -1000 to +100 bp from the transcription start site

Bound genes (2):
STAT6, CASC3
